Embryonic 2 5 Thion Et Al. 2018
Homo sapiens, Enrichr library MAGNET 2023

Set type: genes differentially expressed in disease samples or models against controls
Resource: https://magnet-winterlab.herokuapp.com/

Genes (1507):
A3GALT2, AAGAB, ABAT, ABCA1, ABI2, ACAD8, ACADL, ACBD4, ACO1, ACOT1, ACOT13, ACSBG1, ACSL1, ACSL5, ACSL6, ACSS1, ACTL6B, ACTN4, ACTR1B, ACY3, ADAM15, ADAM28, ADAM33, ADAM3A, ADAM9,
ADAR, ADCY3, ADCY4, ADSS1, AEBP2, AFAP1, AFAP1L1, AGAP1, AGER, AGFG1, AHCYL1, AHCYL2, AKAP12, AKAP6, AKAP9, AKR1A1, ALDH16A1, ALDH1L1, ALDH2, ALDH3B1, ALDH6A1, ALDOC, ALG2, ALG8, ALS2,
AMDHD2, AMOTL2, AMZ2, ANAPC4, ANKFY1, ANKRD11, ANKRD50, ANKRD6, ANXA5, ANXA6, AOAH, AP1B1, AP1G2, AP2A2, AP2M1, AP2S1, AP3B1, AP3B2, AP3D1, APBA2, APCDD1, APLP1, APLP2, APOBR, APOC1,
APOD, APOE, AQP2, AQP4, ARCN1, ARF3, ARF5, ARFRP1, ARG1, ARHGAP18, ARHGAP19, ARHGAP20, ARHGAP25, ARHGAP30, ARHGAP33, ARHGAP44, ARHGDIG, ARHGEF10, ARHGEF11, ARHGEF26, ARHGEF3, ARHGEF5, ARHGEF7, ARK2C, ARL14EPL,
ARL4A, ARMC8, ARNT2, ARPC1A, ARSB, ASAP1, ASB10, ASB3, ASCC1, ASCL2, ASL, ASTN1, ATAD2, ATAT1, ATG16L2, ATL2, ATMIN, ATP13A2, ATP13A3, ATP1A2, ATP1B2, ATP1B3, ATP2A2, ATP2B1, ATP6AP2,
ATP6V0A1, ATP6V0E1, ATP6V0E2, ATP6V1D, ATP6V1G1, ATP9A, ATR, ATXN7L3B, AVL9, AXL, B3GALNT1, B3GAT1, B3GNT3, BAG6, BATF2, BAX, BBS7, BBX, BCAN, BCAP29, BCAS1, BCL11B, BECN1, BEST2, BET1,
BEX2, BHLHE40, BLVRA, BLVRB, BMP2K, BMPR1A, BNIP2, BOD1, BOK, BRD1, BRD8, BRDT, BRINP1, BRMS1L, BST2, C1GALT1, C2, C3, C4B, CADPS2, CALB2, CALCOCO1, CALN1, CALR, CALU,
CAMK2N2, CAMK4, CAPNS1, CAPZA1, CAPZB, CASKIN1, CASP1, CASP6, CAV2, CBS, CCAR2, CCDC126, CCDC184, CCDC3, CCDC92, CCHCR1, CCL2, CCL24, CCL5, CCL7, CCND1, CCNT1, CCSER2, CD163, CD200,
CD200R1, CD300LF, CD38, CD40, CD63, CD93, CD99L2, CDC27, CDC42BPA, CDH20, CDH5, CDHR3, CDHR4, CDK11B, CDK17, CDK20, CDK5RAP2, CDK8, CDKL2, CDKN1A, CDKN1B, CDKN2C, CDO1, CELF4, CELF6,
CELSR2, CENPV, CEP170B, CEP192, CEP70, CHD1, CHD1L, CHD9, CHMP6, CHP2, CHPT1, CHRM1, CHRNB1, CHRNG, CIMAP1B, CIRSR, CKAP2, CLDN10, CLDN11, CLDN5, CLEC4D, CLEC4E, CLEC6A, CLIP1, CLK3,
CLN3, CLPTM1, CMAHP, CMKLR2, CMPK1, CMTM5, CNDP2, CNEP1R1, CNIH1, CNNM2, CNRIP1, CNTN1, COG6, COL23A1, COL26A1, COL4A1, COL4A2, COL5A2, COL9A2, COLEC12, COMMD10, COMMD3, COMMD4, COMMD9, COPG1,
COPRS, COPS7A, COPZ2, CORO2B, COTL1, COX7A2L, CP, CPA3, CPD, CPE, CPEB3, CPLX1, CPLX2, CPNE6, CPNE8, CPQ, CPSF6, CREBBP, CREBRF, CRIP2, CRMP1, CRTAP, CRYBA4, CRYM, CRYZ,
CSDC2, CSPG4, CSPG5, CTNNA1, CTNNB1, CTNNBIP1, CTPS2, CTSA, CTSB, CTXN1, CTXN2, CUEDC2, CUL4A, CUL5, CUX1, CXCL10, CXCR2, CXCR3, CXCR4, CXXC1, CYBA, CYP1B1, CYP20A1, DACT3, DAD1,
DAXX, DCLRE1C, DCX, DCXR, DDI2, DDN, DDR2, DDX10, DDX39B, DDX60, DECR2, DEGS1, DENND1A, DEPDC1, DGCR2, DGKK, DGKZ, DHRS1, DHX57, DHX58, DHX8, DIP2C, DIRAS1, DIRAS2, DLX1,
DMXL1, DNAH2, DNAJB6, DNAJC13, DNAJC3, DNAJC6, DNER, DNM1L, DOC2B, DOCK1, DOCK6, DOK5, DPAGT1, DPP6, DPYSL3, DPYSL4, DPYSL5, DRAM1, DRC8, DTX3L, DUSP26, DUSP8, DYNC1LI1, DYNLRB2, DZIP1,
DZIP3, EBI3, ECHDC2, ECM1, EEF1A2, EEF1B2, EEF2, EFEMP2, EFR3A, EGFR, EGLN1, EGLN2, EHBP1L1, EHD4, EI24, EIF1B, EIF2AK2, EIF3F, EIF4B, EIF4E, EIF4EBP2, EIF4G3, ELAVL1, ELAVL3, ELOVL4,
EML1, ENKUR, ENO2, ENOX1, ENPP1, ENPP2, ENSA, ENTPD5, EP400, EPDR1, EPHA5, EPHA8, EPOR, EPRS1, EPS15, EPS8, ERC2, ERCC6L2, ERI2, ERV3-1, ESAM, ESPNL, ETFDH, ETL4, ETV1,
ETV4, ETV6, EXT1, F13A1, FABP3, FABP7, FADS1, FAM120A, FAM131B, FAM13C, FAM171B, FAM20C, FAM221A, FAM227A, FAM228A, FAM50A, FAM89B, FAP, FAR1, FAT1, FAU, FBF1, FBLIM1, FBXL16, FBXO2,
FBXO34, FBXO38, FBXO41, FBXO44, FCER1G, FCGRT, FERMT3, FFAR3, FGD4, FGD5, FGD6, FGF12, FGFR1OP2, FHL1, FIS1, FLRT2, FMN2, FMOD, FNBP1L, FOLR2, FOXC1, FOXC2, FOXG1, FRAS1, FRAT1,
FSD1, FSD1L, FSD2, FUNDC1, FXYD6, FYB1, FZD6, G2E3, GAB3, GABARAP, GABPB1, GABPB2, GAD1, GALNS, GALNT10, GALNT2, GAMT, GAP43, GAPVD1, GAS2L1, GAS6, GBF1, GBP3, GBX2, GCDH,
GDAP1, GDAP1L1, GDI2, GDPD1, GDPD5, GFAP, GGACT, GJD2, GLB1, GLMP, GLS, GLTP, GLYR1, GMEB2, GMFG, GNAI1, GNAO1, GNAQ, GNB1, GNG3, GNG4, GNMT, GNPDA1, GOLGA4, GPAA1,
GPATCH2, GPBP1L1, GPM6A, GPNMB, GPR153, GPR157, GPR158, GPR176, GPR85, GPR88, GPRC5B, GPRIN1, GPT2, GPX3, GRAMD1B, GRAP2, GRIA1, GRID2, GRIK5, GRM5, GSDMC, GSG1L, GSTM5, GTF2IRD1, GTPBP10,
GUSB, H3-3A, HAP1, HARS2, HDAC1, HERC1, HERC4, HES5, HEY1, HGSNAT, HID1, HIF1A, HIF3A, HIGD1B, HILPDA, HINFP, HIP1, HIRA, HMGCS2, HMGXB4, HNRNPA1, HNRNPF, HNRNPH2, HOMER2, HOMER3,
HOOK3, HOXD1, HPCA, HPCAL4, HPSE, HRC, HS1BP3, HSD17B12, HSPB6, HSPD1, HTR2C, HYAL1, HYAL2, HYCC1, IARS2, ICE1, IDH1, IDH3G, IER3IP1, IFIT2, IFIT3, IFNAR2, IFNB1, IFT70B, IFT74,
IFT81, IFT88, IGF1, IGFBP2, IGFBP4, IGSF21, IK, IL17RD, IL1R1, IL1RN, ILK, ING1, INPP1, INPP4A, INPP5F, INPPL1, INSM1, IQGAP3, IQSEC3, IREB2, IRF7, IRGQ, IRX2, ISG15, ITGB1,
ITM2A, ITM2B, ITSN1, IZUMO1, JAG1, JAK3, JAZF1, JOSD2, KALRN, KANK1, KAT6A, KATNAL1, KCNA6, KCND2, KCNE5, KCNG2, KCNH2, KCNK2, KCNMB4, KCTD17, KDELR2, KDM2B, KHDRBS1, KIF13B, KIF16B,
KIF1A, KIF1B, KIF21A, KIF3A, KIF5A, KIF5C, KIFAP3, KIRREL3, KIZ, KLC1, KLHL6, KLHL9, KMT2B, KNDC1, KRAS, KRCC1, KRR1, L3MBTL3, LACTB, LAMA3, LAMB2, LAMP1, LAMP5, LAMTOR2, LARP4,
LARP6, LDB2, LETM1, LGALS9, LHPP, LIMCH1, LIMS2, LIPA, LITAF, LIX1, LMLN, LMNA, LONP2, LONRF1, LRIG1, LRP12, LRP5, LRP6, LRRC24, LRRC73, LRRC75B, LRSAM1, LUZP2, LY6H, LYPD1,
LYSMD4, LYVE1, LZTS2, MACF1, MAEA, MAF, MAFF, MAGED2, MAMDC2, MAN2A1, MANBA, MANEAL, MAP1B, MAP1LC3B, MAP2, MAP3K10, MAP3K3, MAP3K7, MAP3K8, MAP6, MAP9, MAPK1IP1L, MAPK8IP1, MAPK8IP2, MAPK9,
MAPT, MARK3, MARVELD1, MAST1, MATN1, MATR3, MBD1, MBTPS1, MCAM, MCC, MCF2L, MCOLN1, MCOLN3, MEA1, MED23, MEG3, MEGF6, MEIS2, METRNL, METTL9, MFSD1, MFSD2A, MGAT3, MGAT4B, MIA3,
MICU1, MICU2, MID2, MKNK2, MLH3, MLLT11, MMADHC, MMD, MMD2, MMP24, MMP9, MOCS2, MORF4L1, MORN4, MPHOSPH9, MPI, MPND, MPP1, MPP3, MPPED1, MPRIP, MPZL1, MRAP, MRC1, MRFAP1,
MROH1, MRPL9, MS4A7, MSANTD4, MSH3, MSI2, MSN, MSR1, MT3, MTCH1, MTCL3, MTMR2, MTPN, MTR, MVP, MX1, MXD3, MXRA8, MYBPC1, MYCBPAP, MYH10, MYH9, MYL12B, MYL6, MYO7A,
MYO9A, MYOF, MYT1L, MZT1, NAB1, NAB2, NACAD, NACC2, NAGK, NALF2, NAP1L5, NAPA, NAPRT, NBAS, NCALD, NCAM1, NCAPD3, NCEH1, NCK1, NCKAP1, NCKAP5, NCOA4, NCOR1, NDE1, NDRG2,
NEAT1, NECAP2, NEDD4L, NEFM, NEK9, NELL1, NEMF, NEO1, NEU1, NEURL3, NEUROD2, NFATC4, NFIB, NFIC, NFXL1, NGEF, NHLRC2, NHSL1, NID2, NINJ1, NIPA2, NIPAL2, NIPSNAP3B, NKAIN2, NKAP,
NKX2-1, NKX2-2, NLRC4, NLRP6, NME5, NMRK1, NNAT, NOL4, NOS3, NPHP1, NPSR1, NPY, NR1H2, NR2F1, NR2F2, NRAP, NRBF2, NRBP2, NREP, NRN1, NRP1, NRP2, NRROS, NSG2, NTM,
NTSR1, NUDT10, NUDT4, NUDT9, NUP98, NXPE4, NYAP1, OAS2, OASL, OAZ2, OCIAD2, ODF2, OLFM1, OLIG1, OPLAH, OPTN, OSBPL1A, OSBPL9, OSGIN1, OSMR, OSTF1, OTUD7A, OXA1L, P2RX4, P4HA2,
PACRG, PACS2, PAFAH1B3, PAIP2B, PAK2, PAK3, PALLD, PAMR1, PANK3, PANTR1, PAQR4, PARN, PARP12, PARP14, PATZ1, PBX1, PCCA, PCDH12, PCGF6, PCP4L1, PCYOX1, PCYT1B, PCYT2, PDCD4, PDCD6IP,
PDCL, PDE1A, PDE7A, PDE7B, PDGFRA, PDIA4, PDLIM5, PDS5A, PDXDC1, PDZD7, PDZK1IP1, PDZRN3, PEPD, PER1, PEX7, PF4, PFDN5, PGBD5, PGLYRP3, PGM2L1, PGPEP1, PHF20, PHF3, PHKA2, PIAS1,
PIGQ, PIGZ, PKIA, PKIB, PKP4, PLA2G4D, PLA2G7, PLAT, PLAUR, PLEKHB1, PLEKHB2, PLEKHG5, PLEKHO2, PLIN2, PLTP, PNCK, PNMA2, PNMA3, POC1B, PODXL2, POFUT2, POGK, POLR3D, PPBP, PPFIA3,
PPM1A, PPM1B, PPM1H, PPP1R12A, PPP1R12B, PPP1R1A, PPP1R3C, PPP2R2B, PPP2R2C, PPP6R2, PRDM2, PRDM4, PRDX3, PRICKLE1, PRICKLE2, PRKACB, PRKCSH, PRKDC, PRKG1, PRKRA, PRMT8, PRNP, PROX1, PRRG1, PRRT4,
PRUNE2, PSD2, PSD3, PSMB8, PSMD5, PSME1, PTGDS, PTN, PTPRK, PURB, PWWP2B, PXDC1, PYGL, PYROXD1, QDPR, QPCT, QSOX1, R3HCC1L, RAB11A, RAB11FIP5, RAB13, RAB15, RAB1B, RAB29, RAB2A,
RAB31, RAB33A, RAB36, RAB3GAP2, RAB40B, RAB5B, RAB6A, RAB8B, RAB9B, RABGAP1, RAC2, RAC3, RAD23A, RAD51AP1, RALGDS, RALYL, RANBP9, RAP2B, RAP2C, RAPGEF6, RASA1, RASA2, RASL10B, RASSF2, RAVER2,
RB1CC1, RBBP5, RBFOX3, RBL2, RBM25, RBM3, RBP1, RCE1, RDM1, REEP3, REEP4, RELL1, RELN, RENBP, RETSAT, REV3L, RFTN2, RFX4, RGS12, RGS17, RGS3, RGS4, RGS5, RGS7, RGS7BP,
RHOA, RHOBTB1, RHOC, RHOJ, RIF1, RILP, RIMBP2, RIMKLA, RIOK3, RIT2, RLBP1, RMDN3, RND2, RND3, RNF114, RNF138, RNF14, RNF150, RNF169, RNF185, RNF19A, RNF208, RNF4, RNF40, RNF5,
RNGTT, ROBO2, ROBO3, ROCK1, RPH3A, RPL7, RPRM, RPS10, RPS15, RPS16, RPS6KL1, RPS9, RRAGC, RRAGD, RTCB, RTF1, RTKN, RTN1, RTN3, RUFY1, RUFY3, RUNDC3B, RUNX1, RUSC2, RYBP,
RYR2, S100A1, S1PR2, SACM1L, SAMD14, SAMD4A, SATB2, SAV1, SBK1, SCARF1, SCCPDH, SCD, SCD5, SCLY, SCMH1, SCN2B, SCN3B, SCP2, SDC4, SDHC, SEC23A, SEC24B, SEC61A2, SEC63, SELENBP1,
SEMA4A, SENP7, SERHL, SERP1, SERP2, SESN1, SESTD1, SETD2, SETDB1, SEZ6L, SFMBT1, SFRP1, SFT2D3, SFXN3, SGMS1, SGPP1, SGSM1, SH3BGRL2, SH3BP5L, SH3GL1, SH3GL2, SH3PXD2A, SH3RF3, SHANK3, SHD,
SHE, SHISA2, SHPRH, SIGLEC1, SIRAL2, SIRT2, SKI, SKIC3, SLC10A6, SLC11A2, SLC15A2, SLC17A5, SLC17A6, SLC1A1, SLC22A23, SLC22A6, SLC25A30, SLC25A36, SLC25A38, SLC25A39, SLC27A1, SLC29A4, SLC30A10, SLC30A5, SLC31A1,
SLC32A1, SLC35B3, SLC35F1, SLC35H1, SLC38A1, SLC38A3, SLC38A5, SLC38A6, SLC38A7, SLC39A11, SLC39A3, SLC40A1, SLC43A2, SLC45A4, SLC4A3, SLC4A8, SLC6A11, SLC6A15, SLC6A6, SLC7A10, SLC9A9, SLCO1C1, SLMAP, SLX4, SMAGP,
SMARCA2, SMCHD1, SMIM1, SMIM15, SMIM7, SMPD3, SNAP23, SNCB, SNHG11, SNHG18, SNHG5, SNRK, SNRNP70, SNTB2, SNX21, SNX3, SNX30, SNX6, SNX8, SNX9, SOAT1, SOBP, SORD, SOX10, SOX5,
SOX9, SP100, SP5, SPACA4, SPAG6, SPAG9, SPARCL1, SPATS2L, SPEF1, SPEN, SPG21, SPIC, SPIN1, SPIRE1, SPIRE2, SPNS1, SPP1, SPPL2A, SPTBN1, SPTBN2, SPTLC1, SQSTM1, SRD5A1, SRD5A3, SRGAP1,
SRL, SRPK2, SRSF5, SRXN1, SSR2, SSR3, SST, ST6GAL1, ST6GALNAC4, STAB1, STAG2, STAG3, STARD8, STAT1, STAT2, STK3, STK32B, STK36, STMN2, STMN3, STMN4, STRIP1, STRN4, STXBP2, STYX,
SULF2, SULT4A1, SUMO2, SUMO3, SUSD4, SVIL, SVOP, SYAP1, SYBU, SYCE1L, SYN1, SYNGR3, SYPL1, SYT11, SYT16, SYT4, TAB2, TAF2, TAGLN3, TANK, TAOK1, TARS3, TAX1BP3, TBATA, TBC1D15,
TBC1D16, TBC1D20, TBC1D22A, TBC1D4, TBC1D9B, TBCB, TBK1, TBR1, TBX3, TBXA2R, TCEAL5, TCEAL6, TCEANC2, TDRD3, TDRKH, TECTA, TEKT1, TEN1, TENM3, TEX264, TFAP2B, TFDP2, TGFB1, TGFBI, TGFBRAP1,
THOC1, THRA, TIAL1, TICAM2, TIMM21, TJAP1, TLK1, TLN2, TLR8, TM2D2, TM7SF3, TMC8, TMEM106A, TMEM130, TMEM141, TMEM144, TMEM158, TMEM179, TMEM191C, TMEM255A, TMEM53, TMEM60, TMEM82, TMEM87B, TMEM9,
TMOD2, TNC, TNFRSF11A, TNFRSF19, TNFSF18, TNIP1, TNK2, TNKS, TNKS2, TOE1, TOLLIP, TOP1, TPCN2, TPM3, TPP1, TPSAB1, TRA2B, TRAF6, TRAK1, TRAPPC10, TRAPPC11, TRIB2, TRIL, TRIM47, TRIM9,
TRNP1, TRPC6, TRPV4, TSC22D1, TSC22D2, TSHZ2, TSKU, TSPYL1, TTC14, TTC3, TTC33, TTC9B, TTYH1, TTYH2, TTYH3, TUBA1A, TUBB4A, TUBG2, TUFT1, TUNAR, TWF1, TWSG1, TXLNA, TXLNB, TYRP1,
U2SURP, UAP1L1, UBA3, UBE2E3, UBE2G1, UBE2QL1, UBR5, UCHL1, UGCG, UGT1A1, UNC45A, UNC5B, UPF3A, USE1, USP20, USP29, USP53, USP7, USP9X, UXS1, VAT1, VAT1L, VCAM1, VMP1, VNN3P,
VOPP1, VPS13B, VPS16, VPS33A, VPS35, VPS8, VSNL1, VSTM2L, VWA8, WASF2, WASL, WDR11, WDR20, WDR6, WDR7, WDR83OS, WDR91, WFIKKN1, WHR1, WIPF3, WIPI1, WNT7B, WSB2, WTIP, WWC1,
WWP1, WWP2, XPOT, XYLT2, YME1L1, YPEL1, YY2, ZBTB3, ZBTB8A, ZC3H12A, ZC4H2, ZCCHC18, ZCCHC24, ZCCHC8, ZDBF2, ZDHHC14, ZFAND6, ZFC3H1, ZFP36L1, ZFP57, ZFPM2, ZFYVE16, ZFYVE26, ZG16, ZIC1,
ZIC4, ZMIZ2, ZMYM4, ZNHIT6, ZSCAN2, ZXDC, ZZZ3
